Organism: Homo sapiens
Source: ChEA3 tissue library, upper GI
Content: genes co-expressed with the factor in samples of this tissue

Co-expressed genes (300):
HMBS, RHAG, NF1P9, NRBF2P3, KRT90P, RP11-1084J3.1, KRTAP5-7, C11orf21, PRDM13, SPDYE22P, EEF1DP4, PAICSP4, SERPINI1, SPMIP3, ACSM4, TRMT112P6, PPIAP31, EPB42, RP11-453D16.2, HADHAP1, RP11-32P22.1, CR1L, NTAN1P3, GAPDHP76, AC002543.2,
CICP11, ALAS2, TMPRSS9, GNGT2, C2orf15, DMRT2, BPIFC, HBBP1, TSPAN32, GYPA, PHOSPHO1, SLC25A39, AHSP, YPEL4, ALOX12P2, RUNDC3A, GCM1, HBQ1, GYPB, TMCC2, TENT5C, AMY1A, RP11-266L9.1, SLC25A37, LPIN2,
RAB2B, ARL4A, PLEK2, SELENBP1, FECH, KEL, TRIM58, TRIM60P18, GLRX5, RP11-428L21.2, USP9YP4, HPS1, RP11-195F19.5, ARG1, LYL1, FAM217A, ANKRD26P1, KCNJ10, BLVRB, C9orf78, MPP1, ANKRD55, SECISBP2, OSBP2, CYP4X1,
RP11-341D18.2, ATG4A, AMY1B, FGFR1OP2, TMEM14B, RPL21P122, TCL1A, CCNDBP1, OAZ1, HBM, BCL2L1, BPGM, R3HDM4, MAP1LC3B, GMPR, ATP13A5, GGNBP1, SCN2B, SEC14L3, FBXW4P1, TEC, CTD-2319I12.10, MIMS2, PSMF1, NDEL1,
SLC18A1, NT5DC4, RP11-74M13.4, GUK1, FABP7, ZNF451, MED16, DCUN1D1, NEIL2, SLC4A1, AC104389.1, NCOA4, GJA9, CD177, MRPS35, TESC, NARF, RNF123, RARRES1, ARL13B, GYPC, HEMGN, MYL4, GTF2B, CPEB4,
GAPDHP1, PPME1, PLIN5, H2BC11, TRPC6, METTL21EP, MSMO1, HBB, PLA2G2C, CHID1, TCP11L2, ELOF1, TRPV2, SLC2A1, CASP16P, CDKN2D, COG2, ISCU, RAP2C, ZBTB8A, UBB, GCKR, FAM181B, CCDC144BP, CA13,
CCNB3P1, KCNK5, TMX3, RP11-252A24.2, CHST11, RSAD2, E2F2, POM121L1P, PRRX1, PDCD10, TMEM9B, IQCF3, CWC22, NFE2, SEC62, HSPB2, SPTA1, SPHAR, ANKFY1, GAB4, PPP2R5B, FOXO4, PIM1, FLCN, KB-1980E6.2,
COX4I2, ATP1A4, HBG2, LHPP, CTB-33G10.1, RP11-793K1.1, AKR1B15, ATG14, DYRK3, MOSPD1, RIPOR3, FBXO36, MYO18A, SEC14L1, RP11-242C24.2, DCK, ZNF556, TTLL2, RNF11, HSPB2-C11orf52, DNAJC27, FBXO44, MIEN1, RP11-648O15.1, RAD23A,
HBA1, SPTB, DPM2, RPL7P24, ACP1, DNAAF6, SLC25A19, NUGGC, MORC3, BSG, WDR26, HBA2, ERMAP, TANK, PCGF5, POU3F1, EIF5, GPR146, USP15, SLC7A9, SEPTIN7P2, ASCC2, ANK1, CDKL2, SERBP1P1,
CYP2B7P, MLANA, SDS, NAP1L6P, STMP1, RNF187, GSTT4, AL049794.1, NUFIP2, SOD1, RP11-147I3.1, CCDC62, ANO8, MARCHF8, ADIPOR1, HBP1, MAP4K3, MARF1, PNP, RP11-56B16.2, ARL11, SDE2, SLC7A6, GFUS, CHSY1,
RAP1GAP, CISD2, UBE2K, PATE2, ZNF439, CD58, IL18R1, FBXO28, RP11-327P2.7, ZIM3, ZNF746, ZNF8, KIAA1586, B3GALNT2, KMT5A, SRSF8, R3HDM1, SNX29, DPCD, H3C10, POLR3B, UCP2, CHMP5, SLC19A1, RIOK3,
M1AP, PPP1R1C, CEP19, GMFG, ST6GALNAC4, CALCOCO1, CCNT1, GLUD1P2, ZNF44, PTGES3, HBG1, HBD, MAVS, SMIM1, SLC31A1, CNPPD1, LIN52, DCAF12, CD37, FBXO9, GADD45GIP1, HTRA2, UNC50, SERTAD4BP, TRMO

Transcription factor: KLF1 (KLF transcription factor 1)
